# Biparietal narrowing

Organism: Homo sapiens
Source: Human Phenotype Ontology gene annotations

A narrowing of the biparietal diameter (i.e., of the transverse distance between the protuberances of the two parietal bones of the skull).

Genes with this phenotype in their diseases (64):
- MCOLN1 (mucolipin TRP cation channel 1): Mucolipidosis type IV (ORPHA:578, occasional)
- KIAA0586 (KIAA0586): Isolated Joubert syndrome (ORPHA:475, frequent)
- PIBF1 (progesterone immunomodulatory binding factor 1): Isolated Joubert syndrome (ORPHA:475, frequent)
- TMEM237 (transmembrane protein 237): Isolated Joubert syndrome (ORPHA:475, frequent); Joubert syndrome with oculorenal defect (ORPHA:2318, frequent); Joubert syndrome with renal defect (ORPHA:220497, frequent)
- DHCR7 (7-dehydrocholesterol reductase): Smith-Lemli-Opitz syndrome (ORPHA:818, frequent)
- CEP120 (centrosomal protein 120): Isolated Joubert syndrome (ORPHA:475, frequent); Joubert syndrome with ocular anomaly (ORPHA:220493, frequent)
- CD96 (CD96 molecule): C syndrome (ORPHA:1308, very frequent)
- BRAF (B-Raf proto-oncogene, serine/threonine kinase): Cardiofaciocutaneous syndrome (ORPHA:1340, frequent)
- TMEM218 (transmembrane protein 218): Isolated Joubert syndrome (ORPHA:475, frequent)
- ARMC9 (armadillo repeat containing 9): Isolated Joubert syndrome (ORPHA:475, frequent)
- CEP41 (centrosomal protein 41): Isolated Joubert syndrome (ORPHA:475, frequent); Joubert syndrome with ocular anomaly (ORPHA:220493, frequent)
- CPLANE1 (ciliogenesis and planar polarity effector complex subunit 1): Isolated Joubert syndrome (ORPHA:475, frequent); Orofaciodigital syndrome type 6 (ORPHA:2754, frequent)
- NRAS (NRAS proto-oncogene, GTPase): Linear nevus sebaceus syndrome (ORPHA:2612, very frequent)
- CSPP1 (centrosome and spindle pole associated protein 1): Isolated Joubert syndrome (ORPHA:475, frequent)
- CUL4B (cullin 4B): X-linked intellectual disability, Cabezas type (ORPHA:85293, occasional)
- TOGARAM1 (TOG array regulator of axonemal microtubules 1): Isolated Joubert syndrome (ORPHA:475, frequent)
- TCTN1 (tectonic family member 1): Isolated Joubert syndrome (ORPHA:475, frequent)
- KRAS (KRas proto-oncogene, GTPase): Linear nevus sebaceus syndrome (ORPHA:2612, very frequent); Cardiofaciocutaneous syndrome (ORPHA:1340, frequent)
- PPP2R3C (protein phosphatase 2 regulatory subunit B''gamma): XY type gonadal dysgenesis-associated anomalies syndrome (ORPHA:1770, very frequent)
- MAP2K1 (mitogen-activated protein kinase kinase 1): Cardiofaciocutaneous syndrome (ORPHA:1340, frequent)
- ANKRD11 (ankyrin repeat domain 11): 16q24.3 microdeletion syndrome (ORPHA:261250, occasional)
- IFT74 (intraflagellar transport 74): Isolated Joubert syndrome (ORPHA:475, frequent)
- ARL3 (ARF like GTPase 3): Isolated Joubert syndrome (ORPHA:475, frequent)
- MAP2K2 (mitogen-activated protein kinase kinase 2): Cardiofaciocutaneous syndrome (ORPHA:1340, frequent)
- TMEM67 (transmembrane protein 67): Isolated Joubert syndrome (ORPHA:475, frequent); Joubert syndrome with hepatic defect (ORPHA:1454, frequent)
- PDE6D (phosphodiesterase 6D): Isolated Joubert syndrome (ORPHA:475, frequent); Orofaciodigital syndrome type 6 (ORPHA:2754, frequent)
- TCTN3 (tectonic family member 3): Isolated Joubert syndrome (ORPHA:475, frequent); Orofaciodigital syndrome type 6 (ORPHA:2754, frequent)
- SUFU (SUFU negative regulator of hedgehog signaling): Isolated Joubert syndrome (ORPHA:475, frequent)
- HYLS1 (HYLS1 centriolar and ciliogenesis associated): Isolated Joubert syndrome (ORPHA:475, frequent)
- MEIS2 (Meis homeobox 2): Cleft palate-congenital heart defect-intellectual disability syndrome due to 15q14 microdeletion (ORPHA:261190, frequent)
- KATNIP (katanin interacting protein): Isolated Joubert syndrome (ORPHA:475, frequent)
- KIAA0753 (KIAA0753): Isolated Joubert syndrome (ORPHA:475, frequent); Orofaciodigital syndrome type 6 (ORPHA:2754, frequent)
- MKS1 (MKS transition zone complex subunit 1): Isolated Joubert syndrome (ORPHA:475, frequent); Joubert syndrome with ocular anomaly (ORPHA:220493, frequent)
- TOPORS (TOP1 binding arginine/serine rich protein, E3 ubiquitin ligase): Orofaciodigital syndrome type 6 (ORPHA:2754, frequent)
- TUBGCP4 (tubulin gamma complex component 4): Autosomal recessive chorioretinopathy-microcephaly syndrome (ORPHA:2518, frequent)
- OFD1 (OFD1 centriole and centriolar satellite protein): Isolated Joubert syndrome (ORPHA:475, frequent); Orofaciodigital syndrome type 6 (ORPHA:2754, frequent)
- LIG4 (DNA ligase 4): LIG4 syndrome (ORPHA:99812, frequent)
- B9D1 (B9 domain containing 1): Isolated Joubert syndrome (ORPHA:475, frequent)
- TMEM138 (transmembrane protein 138): Joubert syndrome with oculorenal defect (ORPHA:2318, frequent)
- GATA4 (GATA binding protein 4): 8p23.1 microdeletion syndrome (ORPHA:251071, frequent)
- FAM149B1 (family with sequence similarity 149 member B1): Orofaciodigital syndrome type 6 (ORPHA:2754, frequent)
- TWIST1 (twist family bHLH transcription factor 1): TWIST1-related craniosynostosis (OMIM:123100, 1/2)
- INPP5E (inositol polyphosphate-5-phosphatase E): Isolated Joubert syndrome (ORPHA:475, frequent); Joubert syndrome with hepatic defect (ORPHA:1454, frequent); Joubert syndrome with ocular anomaly (ORPHA:220493, frequent)
- PTEN (phosphatase and tensin homolog): macrocephaly-autism syndrome (OMIM:605309)
- SC5D (sterol-C5-desaturase): Lathosterolosis (ORPHA:46059, frequent)
- HRAS (HRas proto-oncogene, GTPase): Linear nevus sebaceus syndrome (ORPHA:2612, very frequent)
- B9D2 (B9 domain containing 2): Isolated Joubert syndrome (ORPHA:475, frequent)
- HNRNPU (heterogeneous nuclear ribonucleoprotein U): 1q44 microdeletion syndrome (ORPHA:238769, occasional)
- TMEM231 (transmembrane protein 231): Joubert syndrome with oculorenal defect (ORPHA:2318, frequent); Orofaciodigital syndrome type 6 (ORPHA:2754, frequent)
- CBY1 (chibby 1, beta catenin antagonist): Isolated Joubert syndrome (ORPHA:475, frequent)
- ZNHIT3 (zinc finger HIT-type containing 3): PEHO syndrome (ORPHA:2836, very frequent)
- RPGRIP1L (RPGRIP1 like): Joubert syndrome with renal defect (ORPHA:220497, frequent); Joubert syndrome with hepatic defect (ORPHA:1454, frequent)
- ZNF423 (zinc finger protein 423): Joubert syndrome with oculorenal defect (ORPHA:2318, frequent)
- AHI1 (Abelson helper integration site 1): Isolated Joubert syndrome (ORPHA:475, frequent); Joubert syndrome with ocular anomaly (ORPHA:220493, frequent)
- PLK4 (polo like kinase 4): Autosomal recessive chorioretinopathy-microcephaly syndrome (ORPHA:2518, frequent)
- NPHP1 (nephrocystin 1): Joubert syndrome with renal defect (ORPHA:220497, frequent)
- TUBGCP6 (tubulin gamma complex component 6): Autosomal recessive chorioretinopathy-microcephaly syndrome (ORPHA:2518, frequent)
- KIF7 (kinesin family member 7): Orofaciodigital syndrome type 6 (ORPHA:2754, frequent)
- ARL13B (ARF like GTPase 13B): Isolated Joubert syndrome (ORPHA:475, frequent)
- CC2D2A (coiled-coil and C2 domain containing 2A): Joubert syndrome with oculorenal defect (ORPHA:2318, frequent); Joubert syndrome with hepatic defect (ORPHA:1454, frequent)
- TCTN2 (tectonic family member 2): Isolated Joubert syndrome (ORPHA:475, frequent)
- TMEM216 (transmembrane protein 216): Joubert syndrome with oculorenal defect (ORPHA:2318, frequent); Orofaciodigital syndrome type 6 (ORPHA:2754, frequent)
- CEP104 (centrosomal protein 104): Isolated Joubert syndrome (ORPHA:475, frequent)
- CEP290 (centrosomal protein 290): Joubert syndrome with oculorenal defect (ORPHA:2318, frequent)

Identifier: HP:0004422
Parent terms: is a Abnormal calvaria morphology
